microRNA set: SS18L2
Species: Homo sapiens
Database: miEAA, miRTarBase mature

microRNAs (1):
- hsa-miR-124-3p
